Organism: Homo sapiens
Source: Harmonizome dataset GO Molecular Function Annotations
Set type: molecular function
Association: gene-molecular function associations from curated gene annotations
Measurement: association by literature curation

Genes (95):
- ABCA1 (ATP binding cassette subfamily A member 1)
- ABCA10 (ATP binding cassette subfamily A member 10)
- ABCA12 (ATP binding cassette subfamily A member 12)
- ABCA13 (ATP binding cassette subfamily A member 13)
- ABCA2 (ATP binding cassette subfamily A member 2)
- ABCA3 (ATP binding cassette subfamily A member 3)
- ABCA4 (ATP binding cassette subfamily A member 4)
- ABCA5 (ATP binding cassette subfamily A member 5)
- ABCA6 (ATP binding cassette subfamily A member 6)
- ABCA7 (ATP binding cassette subfamily A member 7)
- ABCA8 (ATP binding cassette subfamily A member 8)
- ABCA9 (ATP binding cassette subfamily A member 9)
- ABCB1 (ATP binding cassette subfamily B member 1)
- ABCB10 (ATP binding cassette subfamily B member 10)
- ABCB11 (ATP binding cassette subfamily B member 11)
- ABCB4 (ATP binding cassette subfamily B member 4)
- ABCB5 (ATP binding cassette subfamily B member 5)
- ABCB6 (ATP binding cassette subfamily B member 6 (LAN blood group))
- ABCB7 (ATP binding cassette subfamily B member 7)
- ABCB8 (ATP binding cassette subfamily B member 8)
- ABCB9 (ATP binding cassette subfamily B member 9)
- ABCC1 (ATP binding cassette subfamily C member 1 (ABCC1 blood group))
- ABCC10 (ATP binding cassette subfamily C member 10)
- ABCC11 (ATP binding cassette subfamily C member 11)
- ABCC12 (ATP binding cassette subfamily C member 12)
- ABCC2 (ATP binding cassette subfamily C member 2)
- ABCC3 (ATP binding cassette subfamily C member 3)
- ABCC4 (ATP binding cassette subfamily C member 4 (PEL blood group))
- ABCC5 (ATP binding cassette subfamily C member 5)
- ABCC6 (ATP binding cassette subfamily C member 6)
- ABCC8 (ATP binding cassette subfamily C member 8)
- ABCC9 (ATP binding cassette subfamily C member 9)
- ABCD1 (ATP binding cassette subfamily D member 1)
- ABCD2 (ATP binding cassette subfamily D member 2)
- ABCD3 (ATP binding cassette subfamily D member 3)
- ABCD4 (ATP binding cassette subfamily D member 4)
- ABCG1 (ATP binding cassette subfamily G member 1)
- ABCG2 (ATP binding cassette subfamily G member 2 (JR blood group))
- ATP12A (ATPase H+/K+ transporting non-gastric alpha2 subunit)
- ATP1A1 (ATPase Na+/K+ transporting subunit alpha 1)
- ATP1A2 (ATPase Na+/K+ transporting subunit alpha 2)
- ATP1A3 (ATPase Na+/K+ transporting subunit alpha 3)
- ATP1A4 (ATPase Na+/K+ transporting subunit alpha 4)
- ATP1B1 (ATPase Na+/K+ transporting subunit beta 1)
- ATP1B2 (ATPase Na+/K+ transporting subunit beta 2)
- ATP1B3 (ATPase Na+/K+ transporting subunit beta 3)
- ATP2A1 (ATPase sarcoplasmic/endoplasmic reticulum Ca2+ transporting 1)
- ATP2A2 (ATPase sarcoplasmic/endoplasmic reticulum Ca2+ transporting 2)
- ATP2A3 (ATPase sarcoplasmic/endoplasmic reticulum Ca2+ transporting 3)
- ATP2B1 (ATPase plasma membrane Ca2+ transporting 1)
- ATP2B2 (ATPase plasma membrane Ca2+ transporting 2)
- ATP2B3 (ATPase plasma membrane Ca2+ transporting 3)
- ATP2B4 (ATPase plasma membrane Ca2+ transporting 4)
- ATP2C1 (ATPase secretory pathway Ca2+ transporting 1)
- ATP2C2 (ATPase secretory pathway Ca2+ transporting 2)
- ATP4A (ATPase H+/K+ transporting subunit alpha)
- ATP4B (ATPase H+/K+ transporting subunit beta)
- ATP5F1A (ATP synthase F1 subunit alpha)
- ATP5F1B (ATP synthase F1 subunit beta)
- ATP5F1C (ATP synthase F1 subunit gamma)
- ATP5F1D (ATP synthase F1 subunit delta)
- ATP5F1E (ATP synthase F1 subunit epsilon)
- ATP5PB (ATP synthase peripheral stalk-membrane subunit b)
- ATP5PO (ATP synthase peripheral stalk subunit OSCP)
- ATP6AP1 (ATPase H+ transporting accessory protein 1)
- ATP6AP1L (ATPase H+ transporting accessory protein 1 like (pseudogene))
- ATP6V0A1 (ATPase H+ transporting V0 subunit a1)
- ATP6V0A2 (ATPase H+ transporting V0 subunit a2)
- ATP6V0A4 (ATPase H+ transporting V0 subunit a4)
- ATP6V0C (ATPase H+ transporting V0 subunit c)
- ATP6V0D1 (ATPase H+ transporting V0 subunit d1)
- ATP6V0E1 (ATPase H+ transporting V0 subunit e1)
- ATP6V0E2 (ATPase H+ transporting V0 subunit e2)
- ATP6V1A (ATPase H+ transporting V1 subunit A)
- ATP6V1B2 (ATPase H+ transporting V1 subunit B2)
- ATP6V1C1 (ATPase H+ transporting V1 subunit C1)
- ATP6V1C2 (ATPase H+ transporting V1 subunit C2)
- ATP6V1D (ATPase H+ transporting V1 subunit D)
- ATP6V1E1 (ATPase H+ transporting V1 subunit E1)
- ATP6V1E2 (ATPase H+ transporting V1 subunit E2)
- ATP6V1F (ATPase H+ transporting V1 subunit F)
- ATP6V1G1 (ATPase H+ transporting V1 subunit G1)
- ATP6V1G2 (ATPase H+ transporting V1 subunit G2)
- ATP6V1G3 (ATPase H+ transporting V1 subunit G3)
- ATP6V1H (ATPase H+ transporting V1 subunit H)
- ATP7A (ATPase copper transporting alpha)
- ATP7B (ATPase copper transporting beta)
- ATP8A1 (ATPase phospholipid transporting 8A1)
- CFTR (CF transmembrane conductance regulator)
- FXYD2 (FXYD domain containing ion transport regulator 2)
- PCYOX1 (prenylcysteine oxidase 1)
- TAP1 (transporter 1, ATP binding cassette subfamily B member)
- TAP2 (transporter 2, ATP binding cassette subfamily B member)
- TAPBP (TAP binding protein)
- TCIRG1 (T cell immune regulator 1, ATPase H+ transporting V0 subunit a3)

Gene list: atpase activity, coupled to transmembrane movement of substances
Catalysis of the reaction: ATP + H2O = ADP + phosphate, to directly drive the active transport of a substance across a membrane. (Gene Ontology, GO_0042626)
Link: http://amigo.geneontology.org/amigo/term/GO:0042626
